Organism: Homo sapiens
Source: Enrichr library Orphanet Augmented 2021
Set type: genes associated with a disease
Resource: http://www.orphadata.org/

Genes (101):
- ABCG4 (ATP binding cassette subfamily G member 4)
- ADAM11 (ADAM metallopeptidase domain 11)
- ADAMTS20 (ADAM metallopeptidase with thrombospondin type 1 motif 20)
- ADRA2C (adrenoceptor alpha 2C)
- APLP1 (amyloid beta precursor like protein 1)
- ARHGDIG (Rho GDP dissociation inhibitor gamma)
- ASPNAT (aspartate N-acetyltransferase)
- BARHL2 (BarH like homeobox 2)
- BMP7 (bone morphogenetic protein 7)
- BRSK2 (BR serine/threonine kinase 2)
- C19orf81 (chromosome 19 open reading frame 81)
- C1QL1 (complement C1q like 1)
- C1QL4 (complement C1q like 4)
- C2CD4C (C2 calcium dependent domain containing 4C)
- CACNA1B (calcium voltage-gated channel subunit alpha1 B)
- CAMKV (CaM kinase like vesicle associated)
- CASKIN1 (CASK interacting protein 1)
- CBLN1 (cerebellin 1 precursor)
- CCDC177 (coiled-coil domain containing 177)
- CCDC92B (coiled-coil domain containing 92B)
- CERS1 (ceramide synthase 1)
- CHRNA3 (cholinergic receptor nicotinic alpha 3 subunit)
- CHRNA4 (cholinergic receptor nicotinic alpha 4 subunit)
- CHST8 (carbohydrate sulfotransferase 8)
- CITED1 (Cbp/p300 interacting transactivator with ED-rich tail 1)
- CKB (creatine kinase B)
- CNTFR (ciliary neurotrophic factor receptor)
- COL26A1 (collagen type XXVI alpha 1 chain)
- CRHR1 (corticotropin releasing hormone receptor 1)
- CSPG5 (chondroitin sulfate proteoglycan 5)
- DLL3 (delta like canonical Notch ligand 3)
- DPYSL4 (dihydropyrimidinase like 4)
- DPYSL5 (dihydropyrimidinase like 5)
- EFNB3 (ephrin B3)
- ELAVL2 (ELAV like RNA binding protein 2)
- EMILIN3 (elastin microfibril interfacer 3)
- EN2 (engrailed homeobox 2)
- EPHA8 (EPH receptor A8)
- FAM171A2 (family with sequence similarity 171 member A2)
- FBLL1 (fibrillarin like rRNA 2'-O-methyltransferase 1)
- FOXN4 (forkhead box N4)
- HAND1 (heart and neural crest derivatives expressed 1)
- HMX1 (H6 family homeobox 1)
- HOXD13 (homeobox D13)
- IGDCC3 (immunoglobulin superfamily DCC subclass member 3)
- INA (internexin neuronal intermediate filament protein alpha)
- INSM1 (INSM transcriptional repressor 1)
- INSM2 (INSM transcriptional repressor 2)
- IRS4 (insulin receptor substrate 4)
- JPH3 (junctophilin 3)
- KCNB2 (potassium voltage-gated channel subfamily B member 2)
- KCNC1 (potassium voltage-gated channel subfamily C member 1)
- KCNQ2 (potassium voltage-gated channel subfamily Q member 2)
- KIF1A (kinesin family member 1A)
- KIF26A (kinesin family member 26A)
- LINGO1 (leucine rich repeat and Ig domain containing 1)
- LRRC4B (leucine rich repeat containing 4B)
- MAPK8IP2 (mitogen-activated protein kinase 8 interacting protein 2)
- MPP2 (MAGUK p55 scaffold protein 2)
- MSI1 (musashi RNA binding protein 1)
- MYT1 (myelin transcription factor 1)
- NALF2 (NALCN channel auxiliary factor 2)
- NEFL (neurofilament light chain)
- NKAIN1 (sodium/potassium transporting ATPase interacting 1)
- NOL4 (nucleolar protein 4)
- NPPC (natriuretic peptide C)
- PHF21B (PHD finger protein 21B)
- POU3F2 (POU class 3 homeobox 2)
- PPM1E (protein phosphatase, Mg2+/Mn2+ dependent 1E)
- PRIMA1 (proline rich membrane anchor 1)
- PRPH (peripherin)
- PURG (purine rich element binding protein G)
- RADIL (Rap associating with DIL domain)
- RASGEF1C (RasGEF domain family member 1C)
- REEP2 (receptor accessory protein 2)
- RHBDL3 (rhomboid like 3)
- RIMS4 (regulating synaptic membrane exocytosis 4)
- RIPPLY2 (ripply transcriptional repressor 2)
- RND2 (Rho family GTPase 2)
- RPRM (reprimo, TP53 dependent G2 arrest mediator homolog)
- RPRML (reprimo like)
- SALL3 (spalt like transcription factor 3)
- SEPTIN3 (septin 3)
- SH3GL3 (SH3 domain containing GRB2 like 3, endophilin A3)
- SLC35F1 (solute carrier family 35 member F1)
- SMIM45 (small integral membrane protein 45)
- SNAP91 (synaptosome associated protein 91)
- SNCB (synuclein beta)
- SP9 (Sp9 transcription factor)
- SPSB4 (splA/ryanodine receptor domain and SOCS box containing 4)
- SULT4A1 (sulfotransferase family 4A member 1)
- SYT3 (synaptotagmin 3)
- TMEM132E (transmembrane protein 132E)
- TMEM179 (transmembrane protein 179)
- TMEM59L (transmembrane protein 59 like)
- TUBB2B (tubulin beta 2B class IIb)
- VAX1 (ventral anterior homeobox 1)
- ZCCHC12 (zinc finger CCHC-type containing 12)
- ZDHHC22 (zDHHC palmitoyltransferase 22)
- ZIC3 (Zic family zinc finger 3)
- ZNF536 (zinc finger protein 536)

Set: Oculoauricular syndrome, Schorderet type ORPHA:157962
